Disease: tooth disease
Species: Mus musculus
Database: Alliance of Genome Resources disease annotations
Description: A mouth disease located in the teeth.
Identifier: DOID:1091
Synonyms: teeth disease; tooth diseases
Parent terms: is a mouth disease; is a Stomatognathic Diseases
Child terms with annotated genes: cerebellofaciodental syndrome (1); primary failure of tooth eruption (1); tooth resorption (2); dental fluorosis (4); teeth hard tissue disease (55); bruxism (1); Papillon-Lefevre disease (1); dentinogenesis imperfecta (2); dental pulp disease (10); Tooth Demineralization (7); Tooth Abnormalities (92)
Evidence codes: IEA electronic annotation

Associated genes (7):
- Ctbp1 (C-terminal binding protein 1): implicated via orthology, IEA based on CTBP1 (Hsa)
- Fam20c (FAM20C, golgi associated secretory pathway kinase): implicated via orthology, IEA based on FAM20C (Hsa)
- Igf1 (insulin-like growth factor 1): marker via orthology, IEA based on Igf1 (Rno)
- Igf1r (insulin-like growth factor I receptor): marker via orthology, IEA based on Igf1r (Rno)
- Igfbp3 (insulin-like growth factor binding protein 3): marker via orthology, IEA based on Igfbp3 (Rno)
- Nr3c1 (nuclear receptor subfamily 3, group C, member 1): marker via orthology, IEA based on Nr3c1 (Rno)
- Satb1 (special AT-rich sequence binding protein 1): implicated via orthology, IEA based on SATB1 (Hsa)

Further genes annotated to more specific terms (117):
- 4933405O20Rik (RIKEN cDNA 4933405O20 gene)
- Acp4 (acid phosphatase 4)
- Alb (albumin)
- Ambn (ameloblastin)
- Amelx (amelogenin, X-linked)
- Amtn (amelotin)
- Ankrd11 (ankyrin repeat domain 11)
- Antxr1 (anthrax toxin receptor 1)
- Ascl5 (achaete-scute family bHLH transcription factor 5)
- Atp6v1b2 (ATPase, H+ transporting, lysosomal V1 subunit B2)
- Bcor (BCL6 interacting corepressor)
- Bmp2 (bone morphogenetic protein 2)
- Bmp4 (bone morphogenetic protein 4)
- Brf1 (BRF1, RNA polymerase III transcription initiation factor 90 kDa subunit)
- Camp (cathelicidin antimicrobial peptide)
- Cd86 (CD86 antigen)
- Cdh1 (cadherin 1)
- Cftr (CF transmembrane conductance regulator)
- Chsy1 (chondroitin sulfate synthase 1)
- Clcn3 (chloride channel, voltage-sensitive 3)
- Cnnm4 (cyclin M4)
- Col1a1 (collagen, type I, alpha 1)
- Cst6 (cystatin E/M)
- Ctnnd1 (catenin delta 1)
- Ctsc (cathepsin C)
- Dkk1 (dickkopf WNT signaling pathway inhibitor 1)
- Dlx3 (distal-less homeobox 3)
- Dnm1l (dynamin 1-like)
- Dspp (dentin sialophosphoprotein)
- Eda (ectodysplasin-A)
- Edar (ectodysplasin-A receptor)
- Edaradd (EDAR associated via death domain)
- Enam (enamelin)
- Evc (EvC ciliary complex subunit 1)
- Evc2 (EvC ciliary complex subunit 2)
- Fam20a (FAM20A, golgi associated secretory pathway pseudokinase)
- Fgf10 (fibroblast growth factor 10)
- Fgfr2 (fibroblast growth factor receptor 2)
- Fgfr3 (fibroblast growth factor receptor 3)
- Fis1 (fission, mitochondrial 1)
- Flnb (filamin, beta)
- Fpr2 (formyl peptide receptor 2)
- Fpr3 (formyl peptide receptor 3)
- Gja1 (gap junction protein, alpha 1)
- Gli3 (GLI-Kruppel family member GLI3)
- Glra1 (glycine receptor, alpha 1 subunit)
- Glra2 (glycine receptor, alpha 2 subunit)
- Glra3 (glycine receptor, alpha 3 subunit)
- Glra4 (glycine receptor, alpha 4 subunit)
- Glrb (glycine receptor, beta subunit)
- Gpr68 (G protein-coupled receptor 68)
- Grem2 (gremlin 2, DAN family BMP antagonist)
- Grin1 (glutamate receptor, ionotropic, NMDA1 (zeta 1))
- Grin2a (glutamate receptor, ionotropic, NMDA2A (epsilon 1))
- Grin2b (glutamate receptor, ionotropic, NMDA2B (epsilon 2))
- Grin2c (glutamate receptor, ionotropic, NMDA2C (epsilon 3))
- Grin2d (glutamate receptor, ionotropic, NMDA2D (epsilon 4))
- H2-Ab1 (histocompatibility 2, class II antigen A, beta 1)
- Hcn1 (hyperpolarization activated cyclic nucleotide gated potassium channel 1)
- Hcn2 (hyperpolarization-activated, cyclic nucleotide-gated K+ 2)
- Hcn3 (hyperpolarization-activated, cyclic nucleotide-gated K+ 3)
- Hmgn2 (high mobility group nucleosomal binding domain 2)
- Htr2a (5-hydroxytryptamine (serotonin) receptor 2A)
- Idh3g (isocitrate dehydrogenase 3 (NAD+), gamma)
- Ifng (interferon gamma)
- Ikbkg (inhibitor of kappaB kinase gamma)
- Il1b (interleukin 1 beta)
- Il1r1 (interleukin 1 receptor, type I)
- Itgb6 (integrin beta 6)
- Kdf1 (keratinocyte differentiation factor 1)
- Klk4 (kallikrein related-peptidase 4 (prostase, enamel matrix, prostate))
- Lamb3 (laminin, beta 3)
- Lef1 (lymphoid enhancer binding factor 1)
- Lonp1 (lon peptidase 1, mitochondrial)
- Lrp6 (low density lipoprotein receptor-related protein 6)
- Ltbp3 (latent transforming growth factor beta binding protein 3)
- Mfn1 (mitofusin 1)
- Mmp13 (matrix metallopeptidase 13)
- Mmp20 (matrix metallopeptidase 20 (enamelysin))
- Mmp9 (matrix metallopeptidase 9)
- Msx1 (msh homeobox 1)
- Nfkbia (nuclear factor of kappa light polypeptide gene enhancer in B cells inhibitor, alpha)
- Nhs (NHS actin remodeling regulator)
- Odaph (odontogenesis associated phosphoprotein)
- Optn (optineurin)
- Pax9 (paired box 9)
- Pex1 (peroxisomal biogenesis factor 1)
- Pitx2 (paired-like homeodomain transcription factor 2)
- Polr3a (polymerase (RNA) III (DNA directed) polypeptide A)
- Polr3gl (polymerase (RNA) III (DNA directed) polypeptide G like)
- Ptbp1 (polypyrimidine tract binding protein 1)
- Pth1r (parathyroid hormone 1 receptor)
- Relt (RELT tumor necrosis factor receptor)
- Rogdi (rogdi homolog)
- S100b (S100 protein, beta polypeptide, neural)
- Sack1h (scaffolding CK1 anchoring protein H)
- Shh (sonic hedgehog signaling molecule)
- Slc10a7 (solute carrier family 10 (sodium/bile acid cotransporter family), member 7)
- Slc13a2 (solute carrier family 13 (sodium-dependent dicarboxylate transporter), member 2)
- Slc13a5 (solute carrier family 13 (sodium-dependent citrate transporter), member 5)
- Slc17a6 (solute carrier family 17 (sodium-dependent inorganic phosphate cotransporter), member 6)
- Slc17a7 (solute carrier family 17 (sodium-dependent inorganic phosphate cotransporter), member 7)
- Slc17a8 (solute carrier family 17 (sodium-dependent inorganic phosphate cotransporter), member 8)
- Slc24a4 (solute carrier family 24 (sodium/potassium/calcium exchanger), member 4)
- Smoc2 (SPARC related modular calcium binding 2)
- Sp6 (trans-acting transcription factor 6)
- Ssu2 (ssu-2 homolog)
- Tlr4 (toll-like receptor 4)
- Tnf (tumor necrosis factor)
- Tnfrsf1a (tumor necrosis factor receptor superfamily, member 1a)
- Traf6 (TNF receptor-associated factor 6)
- Trp63 (transformation related protein 63)
- Tspear (thrombospondin type laminin G domain and EAR repeats)
- Vps4b (vacuolar protein sorting 4B)
- Wdr72 (WD repeat domain 72)
- Wnt10a (WNT family member 10A)
- Wnt10b (WNT family member 10B)
